Organism: Caenorhabditis elegans
Source: Gene Ontology annotations
Aspect: molecular function
Evidence codes: IPI physical interaction

Genes annotated directly (2):
- arrd-17 (Arrestin domain-containing protein 17): enables, IPI with tax-6 PMID:22300764
- rcan-1 (Calcipressin-like protein): enables, IPI with tax-6 PMID:12684004; IPI with tax-6 PMID:26232604

GO term: protein phosphatase 2B binding
Binding to a protein phosphatase 2B.
Identifier: GO:0030346
Synonyms: calcineurin binding
Parent terms: is a protein phosphatase binding
